Organism: Homo sapiens
Source: Harmonizome dataset DISEASES Text-mining Gene-Disease Association Evidence Scores
Set type: disease
Association: gene-disease associations from automated text-mining of biomedical literature
Measurement: association by text-mining

Genes (58):
ANTXR1, ANTXR2, KIF1C, BLNK, PRDX1, CLEC3B, ADCY2, MYLK3, NCF2, CARD17P, GML, CKAP2, NCF1C, NCF4, DLD, NCF1, ACOT13, PPP1R14A, NLRP1, CALM3, CALM2, CALM1, DCLK3, TIPARP, HGS,
MAP2K3, OR10K1, CYBB, ROCK1P1, SLC25A16, EEF1A1, PLA2G10, ROCK1, TLR9, PADI4, DUOX1, TKT, DUOX2, FURIN, PLA2G2A, CYBA, LIG3, CD1D, LAMP1, CDH5, KLRK1, IL4, ADAMTS2, IL1B, TJP1,
IL17A, EIF2AK3, GAPDH, ADA, HSPD1, FUT4, TFRC, TLR2

Gene set: anthrax disease
A primary bacterial infectious disease that results_in infection located_in skin, located_in lung lymph nodes or located_in gastrointestinal tract, has_material_basis_in Bacillus anthracis, transmitted_by contact with infected animals or animal products, transmitted_by airborne spores or transmitted_by ingestion of undercooked meat from infected animals and has_symptom skin ulcer, has_symptom nausea, has_symptom poor appetite, has_symptom bloody diarrhea, has_symptom fever or has_symptom shortness of breath. (Human Disease Ontology, DOID_7427)
